Gene set: PMC7397164 F1
Species: Homo sapiens
Database: Enrichr library PFOCR Pathways 2023
Study: PMC7397164
Set type: genes read from a pathway figure of a published paper
Resource: https://pfocr.wikipathways.org/

Genes (9):
- RYK (receptor like tyrosine kinase)
- LRP5 (LDL receptor related protein 5)
- CAT (catalase)
- APC (APC regulator of Wnt signaling pathway)
- RAC1 (Rac family small GTPase 1)
- NLK (nemo like kinase)
- DAAM1 (dishevelled associated activator of morphogenesis 1)
- LRP6 (LDL receptor related protein 6)
- CDC42 (cell division cycle 42)
